Disease: adenoma
Species: Rattus norvegicus
Database: Rat Genome Database disease ontology annotations
Description: A cell type benign neoplasm that is composed_of epithelial tissue in which tumor cells form glands or glandlike structures.
Identifier: DOID:657
Synonyms: acinar cell adenoma; acinic cell adenoma; adenomas; basal cell adenoma; Basal Cell Adenomas; Monomorphic Adenoma
Parent terms: is a cell type benign neoplasm; is a Glandular and Epithelial Neoplasms
Child terms with annotated genes: colorectal adenoma (28); hepatocellular adenoma (19); villous adenoma (1); colon adenoma (9); cystadenoma (11019); renal adenoma (2); pituitary adenoma (25); pleomorphic adenoma (1); bile duct adenoma (1); lung adenoma (2); oxyphilic adenoma (5); adrenal adenoma (8); adenomatoid tumor (1); parathyroid adenoma (2); Islet Cell Adenoma (13); Adenomatous Polyps (43); Hyperparathyroidism 2 (1); Mesothelioma (372); Fibroadenoma (7); Pancreatic Adenoma (13)
Further genes annotated only to more specific terms: 11121
Evidence codes: ISO sequence orthology

Genes annotated directly (44):
- Apc (APC regulator of WNT signaling pathway): ISO from CTD PMID:10383901; ISO PMID:11677205
- Kras (KRAS proto-oncogene, GTPase): ISO from CTD PMID:10545420
- Ins2 (insulin 2): ISO PMID:12917331
- Cyp1b1 (cytochrome P450, family 1, subfamily b, polypeptide 1): ISO from CTD PMID:11376689
- Nf1 (neurofibromin 1): ISO from CTD PMID:25119042
- Ncam1 (neural cell adhesion molecule 1): ISO PMID:15100237
- Mtrr (5-methyltetrahydrofolate-homocysteine methyltransferase reductase): ISO from CTD PMID:17389618
- Mir500 (microRNA 500): ISO from CTD PMID:25926378
- Atp2a3 (ATPase sarcoplasmic/endoplasmic reticulum Ca2+ transporting 3): ISO from CTD PMID:23913004
- Atp2b3 (ATPase plasma membrane Ca2+ transporting 3): ISO from CTD PMID:23416519
- Txnrd1 (thioredoxin reductase 1): ISO from CTD PMID:18483336
- Abcg2 (ATP binding cassette subfamily G member 2): ISO from CTD PMID:21544799
- Ctnnb1 (catenin beta 1): ISO from CTD PMID:10223192
- Amacr (alpha-methylacyl-CoA racemase): ISO from CTD PMID:17684125
- Cacna1d (calcium voltage-gated channel subunit alpha1 D): ISO from CTD PMID:23913001
- Trpm7 (transient receptor potential cation channel, subfamily M, member 7): ISO from CTD PMID:17823441
- Muc2 (mucin 2, oligomeric mucus/gel-forming): ISO from CTD PMID:12468628
- Vhl (von Hippel-Lindau tumor suppressor): ISO from CTD PMID:16061637
- Prl (prolactin): ISO from CTD PMID:12058109
- Slc19a1 (solute carrier family 19 member 1): ISO from CTD PMID:16963246
- Atp1a1 (ATPase Na+/K+ transporting subunit alpha 1): ISO from CTD PMID:23416519
- Tcn2 (transcobalamin 2): ISO from CTD PMID:17389618
- Mir345 (microRNA 345): ISO from CTD PMID:25926378
- Igf1 (insulin-like growth factor 1): ISO from CTD PMID:1611713
- Ptma (prothymosin alpha): ISO from CTD PMID:10822126
- Mir497 (microRNA 497): ISO from CTD PMID:25926378
- Alox5 (arachidonate 5-lipoxygenase): ISO from CTD PMID:18927292
- Suz12 (SUZ12 polycomb repressive complex 2 subunit): ISO from CTD PMID:25119042
- Tshr (thyroid stimulating hormone receptor): ISO from CTD PMID:8413627
- Mir144 (microRNA 144): ISO from CTD PMID:25926378
- Men1 (menin 1): ISO PMID:12917331
- Mir425 (microRNA 425): ISO from CTD PMID:25926378
- Kcnj5 (potassium inwardly-rectifying channel, subfamily J, member 5): ISO from CTD PMID:23913001
- Gja1 (gap junction protein, alpha 1): ISO from CTD PMID:16926031
- Tp73 (tumor protein p73): ISO PMID:29945573
- Gjb1 (gap junction protein, beta 1): ISO from CTD PMID:16926031
- Efemp1 (EGF-like fibulin extracellular matrix protein 1): ISO PMID:24080855
- Esr2 (estrogen receptor 2): ISO PMID:11721176
- Aip (AHR interacting HSP90 co-chaperone): ISO from CTD PMID:22975028
- Selenop (selenoprotein P): ISO from CTD PMID:18483336
- Tp53 (tumor protein p53): ISO from CTD PMID:21946351
- Bcl2l1 (Bcl2-like 1): ISO from CTD PMID:10426811
- Klf5 (KLF transcription factor 5): ISO PMID:14726538
- Bcl2 (BCL2, apoptosis regulator): ISO from CTD PMID:10223192
